# mitochondrial complex III deficiency

Organism: Homo sapiens
Source: GenCC gene-disease validity submissions

Genes (11):
- BCS1L (BCS1 ubiquinol-cytochrome c reductase complex chaperone): supportive (autosomal recessive, Orphanet) PMID:17403714 PMID:19162478
- CYC1 (cytochrome c1): supportive (autosomal recessive, Orphanet) PMID:23910460 PMID:25914718
- LYRM7 (LYR motif containing 7): supportive (autosomal recessive, Orphanet) PMID:24014394 PMID:25914718
- MT-CYB (mitochondrially encoded cytochrome b): supportive (autosomal recessive, Orphanet) PMID:20862300 PMID:25914718
- TTC19 (tetratricopeptide repeat domain 19): supportive (autosomal recessive, Orphanet) PMID:21278747 PMID:25914718
- UQCC2 (ubiquinol-cytochrome c reductase complex assembly factor 2): supportive (autosomal recessive, Orphanet) PMID:24385928 PMID:25914718
- UQCC3 (ubiquinol-cytochrome c reductase complex assembly factor 3): supportive (autosomal recessive, Orphanet) PMID:25008109 PMID:25914718
- UQCRB (ubiquinol-cytochrome c reductase binding protein): supportive (autosomal recessive, Orphanet) PMID:12709789 PMID:25914718
- UQCRC2 (ubiquinol-cytochrome c reductase core protein 2): supportive (autosomal recessive, Orphanet) PMID:23281071 PMID:25914718
- UQCRFS1 (ubiquinol-cytochrome c reductase, Rieske iron-sulfur polypeptide 1): supportive (autosomal recessive, Orphanet) PMID:32001716
- UQCRQ (ubiquinol-cytochrome c reductase complex III subunit VII): supportive (autosomal recessive, Orphanet) PMID:18439546 PMID:25914718

Identifier: MONDO:0015448
